ZNF229 (zinc finger protein 229)
Homo sapiens, ChEA3 tissue library, hematopoietic

Content: genes co-expressed with the factor in samples of this tissue

Co-expressed genes (300):
NECAP1P2 TAF13P2 RPL12P9 POU2AF3 RP11-475I24.1 DUXAP8 AC069063.1 CTD-2008P7.6 MDM2 CLCA4 AC006427.2 SNX18P13 STK38 OR10A2 CYP2J2 OR14L1 RP3-354N19.3 AC068831.11 AC003989.4 CTD-2611O12.6 VN1R88P ZNF280D NEK6 CTC-394G3.2 BIRC2
RP11-411B10.8 SF3A3P2 YWHAEP3 AC092798.2 KB-1589B1.4 RP11-742D12.1 RPS20P33 AC006130.4 OR2A1 USP9YP14 MEMO1P3 RP1-89D4.1 PRR13P3 LRIT1 UEVLD RP11-1072C15.1 RPS15AP36 RP11-686G8.1 CTD-3131K8.1 HLA-DOA CALCB SPDYE7P RP11-338C15.2 RP11-132M7.2 GUCA1B
RP11-835E18.4 PHF5AP1 YBX1P4 PRR25 STARD9 RP11-377K22.2 SYN1 BTBD18 AC068831.17 RAB11FIP1P1 GAGE12B DOLPP1 DTD1 GPR55 RP11-831H9.11 AC007908.1 PPFIBP1 GOT2P2 MRPS36P3 AC073465.1 GOLGA2P6 RP11-274J15.2 RP11-263C24.3 PGGT1BP2 RP11-325E14.2
MRPL40P1 FTSJ3 RP11-460N11.2 DHODH RP11-5N19.3 NBPF4 ZBTB4 SLC25A38P1 CPNE9 CYP3A51P ZNF355P AC098826.4 CBLL1 MAG LARS1 CD69 HSPE1P6 RP11-129O7.2 CTD-3145H4.1 GAR1 RP11-1137G4.5 MTND4P6 PUM2 RP11-110I1.5 TLX3
HMSD FOXK2 EIF4A1P2 IMPA1 HSPA8P15 HGSNAT RP11-350E12.5 RPS20P15 B3GAT2 ARL13B PSEN1 RP11-108M12.2 NPM1 EIF4A1P7 RP11-252A24.8 CCNYL3 RPS24P6 LYG2 RPL23AP12 BCAS2P2 EEF1A1P3 RPS10P18 NOC3L RP11-460I13.6 ACSM6
COPB1 POM121L7P AMOT IK IPO5 RPRD2 WDR3 RPSAP36 SESTD1 DMPK DPPA3P3 RFX7 KIZ PIP5KL1 MRPL22P1 RP3-406A7.5 ZC3HC1 HADHB RPL9P32 CELF6 SLC25A36 PAICS LDLRAP1 RPS7P5 RPL23AP84
NEDD1 TEKT5 RP1-228P16.1 PABPC4L RPL23AP15 WHR1 ATP9B CCT2 RIF1 RP11-780M14.1 CKLF-CMTM1 MRTFB PPP1R3F RPL7AP3 SRSF1 RP11-176H8.3 GLIPR1L1 RPS4XP10 RP11-578F21.2 CTC-479C5.11 RELL2 PARP2 GARIN5B ZNF98 FARS2
RP11-26J3.4 SCRN1 ATP6V0E1P1 TRAF6P1 CDC25C RP11-1006G14.5 FBXW10B AAR2 AC008065.1 RP11-50D9.4 DLGAP5 HSP90AB1 TMEM256-PLSCR3 MTERF3 FREM1 IFT74 PAX9 RPL5P10 CD58 TMPPE MPPED2 CPSF2 RP5-891H21.5 STIMATE RPL17P43
RP4-665N4.4 MYC OR2L13 TNFSF8 GINS1 CTAGE10P AP000275.65 TERF1P2 TRBV5-8 RP11-386M24.4 PRH1 AIFM1 DUXAP9 FOXO3B SERINC4 NUP43 IL3 RPL7P14 RPL31P60 METAP2 ZNF683 ZNF275 MTLN ANTXRLP1 CDC50CP
PSG10P RP11-491H9.4 C14orf119 PHB1P2 HOOK1 IFIH1 RPL23AP97 MRPS21 AC002400.1 ATP6V1E1P1 ZSWIM1 HEATR1 OR10AF1P HTT TM4SF19-DYNLT2B CCDC136 EXO5 PCNX4 RP11-510D21.2 RP11-949J7.8 SLC7A1 SDHCP3 NHP2P1 UBA52P7 PHETA2
RP11-115A15.2 LEUTX MRPS17 DDI2 RP11-803B1.2 ZNF146 NCOR1 NAGLU AC008984.6 UNC50 ECSIT DR1 ARFIP1 CDC27P2 DNAAF10 CCT4P2 MTCO3P42 SUV39H1 NUDCD1 RP11-325O24.1 RNASEL TUBA1B G3BP1 NADK2 ERI2
AC241377.1 RP11-507K13.6 TSEN15P2 AC005017.2 GAB1 RHOBTB1 RPSAP24 PDCD2L NUCLEOLIN VAMP7 DNAJC25-GNG10 ACTBP14 RPL39P26 GTPBP2 SLAIN1 TRPV6 C1QTNF3-AMACR MASTL KIF11 CDIN1 SAA2 CD40 URGCP AC018463.5 OOSP1
